Gene list: lyme disease
Species: Homo sapiens
Database: Harmonizome dataset DISEASES Text-mining Gene-Disease Association Evidence Scores
Description: A primary bacterial infectious disease that results_in infection, has_material_basis_in Borrelia burgdorferi, which is transmitted_by blacklegged tick (Ixodes scapularis) or transmitted_by western blacklegged tick (Ixodes pacificus). The infection has_symptom fever, has_symptom headache, has_symptom fatigue, and has_symptom skin rash called erythema migrans. If left untreated, infection can spread to joints, the heart, and the nervous system. (Human Disease Ontology, DOID_11729)
Set type: disease
Association: gene-disease associations from automated text-mining of biomedical literature
Measurement: association by text-mining

Genes (202):
ELK3, CXCL13, RHOBTB2, DCN, CYTIP, BLZF1, CYP26A1, TLR2, CLPX, TLR1, STAB2, CENPV, ALG5, CLDN11, URB2, CFHR1, FN1, XYLB, CD4, CD79A, MAP3K20, CFH, PDSS1, CXCL1, CANX,
CXCL10, OVGP1, CXCL11, TNF, CXCL9, KRT24, EXTL3, CCL19, HSPD1, IFNG, CLPS, ACOD1, IL10, PLG, CHUK, REXO4, SUMF2, IFI44, BCKDHB, TBX22, MBP, ANKLE2, CCL2, CCDC85B, PURB,
CILK1, IL1B, IL6, PHB2, CREBBP, CCL3, KAT8, MYD88, NELFCD, RPS12, PPT1, CFHR2, ZC3HC1, MMP12, SRI, SHMT1, TLR6, STX5, SYPL1, CCL8, ICAM1, DDO, IFIT1, IL4, PPP1R14A,
TKFC, CTSL, IARS1, SELE, MAP4K1, FMN1, FMNL1, MMP9, RNASE7, AKAP13, TRAC, MMP1, TLR5, NOD2, ALB, CD19, CXCL2, CST4, P2RY1, PURA, CCL4, IL15, CLPP, ACAN, CXCL12,
IMPDH1, MAP2K3, PRDX6, SNRNP200, CD1D, YBX3, DAAM1, CXCL8, MCAT, CCL5, RBSN, WIPF2, DDX19B, SERPINF2, IL18, NID1, CRP, ZBTB17, CD40, CCL7, ITGAM, KYAT1, MACF1, NOD1, IMPACT,
AADAT, CALR, PSMD4, PPP1R8, PLA2G4A, MALL, CFHR5, CD74, PLAU, ICAM3, PBX1, EMP2, MRC1, PGM3, TLR4, ADSL, IL2RA, SLC25A18, VCAM1, CCNE1, CD1B, CD209, ADSS2, SERPINB8, B3GAT1,
CXCL5, MLLT3, MAZ, HLA-C, CXCR3, USP9X, LGMN, CA4, LITAF, DYNC1I2, CCL21, SEBOX, MMP3, DHH, MAPK14, IRAK3, KHDRBS3, MYRF, IFNL1, PLCH2, WARS1, C4A, CXCL3, HLA-DRB5, MRS2,
CCR5, RPS6KA5, TRIM21, CD86, GSTM2, REST, ESCO2, CARD17P, F10, CCL1, IL2, CNP, RIPK2, MRAP, CLNK, YME1L1, MAD2L2, CYS1, FYB1, SOD2, PLAUR, HLA-DRB1, AZU1, CD63, AIF1,
IRF6, RNGTT
